Maff (Maf bZIP transcription factor F)
Mus musculus, DoRothEA

Confidence scale: A (highest, curated) to E (lowest, predicted from motifs or co-expression)

Confidence C, positive mode of regulation (43):
- Arhgef3 (Rho guanine nucleotide exchange factor 3)
- Arid5b (AT-rich interaction domain 5B)
- Bcas3 (BCAS3 microtubule associated cell migration factor)
- Bhlhe40 (basic helix-loop-helix family, member e40)
- Ccdc150 (coiled-coil domain containing 150)
- Ccser1 (coiled-coil serine rich 1)
- Cd55 (CD55 molecule, decay accelerating factor for complement)
- Cd55b (CD55 molecule, decay accelerating factor for complement B)
- Cdk14 (cyclin dependent kinase 14)
- Chn2 (chimerin 2)
- Cpeb4 (cytoplasmic polyadenylation element binding protein 4)
- Ctnnd2 (catenin delta 2)
- Cyth1 (cytohesin 1)
- Daam1 (dishevelled associated activator of morphogenesis 1)
- Dlg2 (discs large MAGUK scaffold protein 2)
- Dst (dystonin)
- Flnb (filamin, beta)
- Fmn1 (formin 1)
- Jmjd1c (jumonji domain containing 1C)
- Lrp1b (low density lipoprotein-related protein 1B)
- Oxtr (oxytocin receptor)
- Palld (palladin, cytoskeletal associated protein)
- Pde4b (phosphodiesterase 4B, cAMP specific)
- Pde4d (phosphodiesterase 4D, cAMP specific)
- Pdlim5 (PDZ and LIM domain 5)
- Phldb2 (pleckstrin homology like domain, family B, member 2)
- Plxna2 (plexin A2)
- Prkag2 (protein kinase, AMP-activated, gamma 2 non-catalytic subunit)
- Prkch (protein kinase C, eta)
- Rabgap1l (RAB GTPase activating protein 1-like)
- Rapgef1 (Rap guanine nucleotide exchange factor (GEF) 1)
- Rapgef5 (Rap guanine nucleotide exchange factor (GEF) 5)
- Rgs3 (regulator of G-protein signaling 3)
- Sec14l1 (SEC14-like lipid binding 1)
- Slc8a1 (solute carrier family 8 (sodium/calcium exchanger), member 1)
- Smox (spermine oxidase)
- Tbc1d14 (TBC1 domain family, member 14)
- Tec (tec protein tyrosine kinase)
- Tiam2 (T cell lymphoma invasion and metastasis 2)
- Tjp2 (tight junction protein 2)
- Tln2 (talin 2)
- Vgll4 (vestigial like family member 4)
- Wwp2 (WW domain containing E3 ubiquitin protein ligase 2)
